# hsa-miR-4717-5p

Organism: Homo sapiens
Source: Harmonizome dataset TargetScan Predicted Nonconserved microRNA Targets
Set type: microRNA
Association: target gene-microRNA associations predicted using nonconserved miRNA seed sequences
Measurement: association by computational motif search

Genes (371):
ZNF510, PPT2, FRK, PEX11B, LMNTD2, SLC25A44, ABCF1, SCCPDH, HROB, GDAP2, ZNF491, NOC3L, NAP1L3, ESR2, ZNF587B, HCN1, CD200, IGSF5, PKDREJ, FBXO3, SNRPB, ENPEP, TOR1AIP2, CSKMT, NCR3LG1,
VCAM1, KIF15, GET1, SMIM17, RBM22, RAI14, HIF3A, TRMT5, AIDA, DDRGK1, EMP2, FAM168B, TBX4, HM13, SH2D6, ZXDC, EIF2B3, KIAA0319, SERPINF2, SIN3A, DCAF13, ELP3, TRIM33, FAM151B, FKBP14,
PROM2, DCUN1D1, BCL2L14, PARP16, LOXL4, DCAKD, UCK1, INTS4, ACTL8, MAP3K15, IFT74, PXDC1, LZTR1, ZNF611, SLA2, DDX21, KRT3, THY1, MMP15, FAABTP, NLRP1, SYK, GPR83, PIK3R6, ZNF365,
ATP6V1A, HLA-DOA, CNTNAP3B, IKBKE, BMP8A, CHMP7, GPR65, CNTNAP3, SYNPO, CACNG4, ZDHHC23, PHF8, SLC38A1, TMCC3, TMPRSS2, TMEM26, SLC39A11, LSMEM1, ISCA1, CMPK1, RIMKLA, BLMH, MRPS11, PDK4, HINT3,
PLA2R1, CCDC47, ASAP1, GATA4, NPC2, FASTKD1, TSHR, REP15, CBX8, DORIP1, RAB31, DNAAF5, SCRN1, HYAL4, TMEM217, ZNF354C, GLT8D1, TARDBP, NXF1, TRMT13, PRELID3A, PHTF2, LRRC75A, TCF7, WDR36,
IGDCC3, RHOJ, CFLAR, FMO2, BIRC5, ACOT2, CELF2, GLUD2, OGFOD1, MYLK2, ICA1L, ACOT1, ZFYVE27, NLGN4Y, ARHGAP31, NDUFC2, WDR59, STRAP, ACAD10, HLTF, VXN, B4GALT1, PDCD1, SLC17A2, PRR14L,
PDCD7, COXFA4L2, DNMT1, DMAC1, LSM3, RAMP3, RALGAPA1, CHCHD2, STRN3, CNN3, RSBN1, IFIT1B, JAG1, TANGO6, PRUNE2, C3orf22, PLEKHA6, CPOX, DOCK1, WNT2, NUDT10, SDR42E1, CCT6A, CPNE2, TMC8,
SFMBT1, CPLX1, IKBKB, GLUD1, ZNF300, PPIL3, YWHAH-AS1, IL18BP, SPATA21, YRDC, TMED1, ALMS1, SPMIP5, PPAN-P2RY11, FKBP1A, ARB2A, TIMM29, FAM170A, FSD1L, UBXN10, TSTD3P, TNKS2, RPL32, RUFY2, TTLL13,
KDM3B, CDH23, GOSR2, ZNF333, CD5, NPVF, ALS2, CDH9, TAGAP, SH3RF2, LRP10, MICAL3, IVD, RHO, NAA40, NLRP4, TBX22, ZDBF2, SHE, DHCR24, BRCA1, RILP, SUMF2, GLE1, AFG2A,
KRT75, LMO7, SUMO3, ADAM18, NUP50, SERPINB6, PRMT7, KCNJ4, FEZ1, RAB10, RRP12, ROCK2, RTL10, SLC51B, EEF2K, TNFAIP3, PALLD, OXTR, HMOX1, QSER1, CIB2, AKAP8, CD86, RBFA, MMP13,
DLAT, FAM20B, SHROOM1, TMEM207, ZNF609, RNASEH1, BEND7, CCNL2, SSNA1, SH3TC2, JRK, PLEKHA8, GGT5, EPPIN-WFDC6, OBI1, CFAP161, FBXO31, LANCL2, STN1, RIOK2, RPS6KA6, KMT5B, STK10, PRDM10, QDPR,
GYPE, NLGN4X, SPTLC1, VSIG10L, CD80, ATG14, SIPA1, TMEM198, CNKSR2, TMEM200B, ARL11, ID3, NPNT, TIMP2, CCND2, LIN28A, KIAA1217, SMAD9, ZNF672, APOA5, CNPY1, ZNF324B, MYO15A, B3GLCT, HS1BP3,
RCCD1, SH2D1A, HMGXB4, TNK2, NDST3, TP63, NBN, FBXW4, USP13, CARHSP1, SLC12A4, OAZ2, KRT32, VPS51, SYNE4, ZIK1, TPI1, HMOX2, FYCO1, RHPN1, SV2B, NSUN2, LOC554223, TMPRSS11F, SLC7A4,
SRSF2, TRAM1, PPP1R3A, COL19A1, RAB26, FAM181A, EN2, CCDC71L, BACH1, FOXL2, NYAP1, RABEP1, MIER3, TMEM45B, KBTBD12, NDUFA5, DENND2A, SLC9A5, THAP5, TNFSF15, CHRNG, TFF1, CRISPLD2, SRSF8, TMEM33,
PCGF2, AIPL1, SMYD4, C1QTNF8, THOC5, ABCD2, TDRP, RPL10, KLRF1, ARL6IP4, NHERF1, KLHL27, IL36G, ANKRD66, DHRS4, WHAMM, NOCT, BIK, NUMB, CDC27, AMZ1

Link: http://www.targetscan.org/cgi-bin/targetscan/vert_70/targetscan.cgi?mirg=hsa-miR-4717-5p
